APBB1IP (Homo sapiens): relations recorded in curated interaction databases

APBB1IP interacts with ACTA2 (BioGRID) [PMID 33961781]; ANXA13 (IntAct/BioGRID) [PMID 26186194, 28514442, 33961781]; BAG6 (IntAct/BioGRID) [PMID 32296183]; DPY30 (IntAct) [PMID 31515488]; EVL (BIND) [PMID 15469846]; GAS7 (BioGRID) [PMID 16055720]; HNF1A (BIND) [PMID 14988562]; HNF4A (BIND) [PMID 14988562]; HRAS (BIND/BioGRID) [PMID 15469846, 30655611]; LUZP1 (BioGRID) [PMID 35831314]; NDN (IntAct/BioGRID) [PMID 24722188, 26871637]; PACSIN1 (BioGRID) [PMID 19041431]; PACSIN2 (BioGRID) [PMID 19041431]; PACSIN3 (BioGRID) [PMID 19041431]; PDYN (BIND) [PMID 15469846]; PFN1 (BIND/HPRD) [PMID 15469846]; PLEKHH1 (IntAct/BioGRID) [PMID 26186194, 28514442, 33961781]; PRPF40A (BioGRID) [PMID 16055720]; PRSS21 (HPRD) [PMID 15469846]; PTK2 (BioGRID) [PMID 35831314]; PXN (IntAct) [PMID 26053221]; RAP1A (BIND/HPRD) [PMID 15469846]; RIGI (BioGRID) [PMID 32513696]; SNW1 (IntAct/BioGRID) [PMID 20467437]; TAF1 (BIND) [PMID 12808131].
APBB1IP interacts with TLX3 (IntAct/BioGRID) [PMID 32296183]; VASP (BIND/IntAct/HPRD) [PMID 8836115, 15469846, 15642358]; ZDHHC17 (IntAct/BioGRID) [PMID 24705354].
APBB1IP is in a complex with PFN1 (CORUM) [PMID 15469846]; RAP1A (CORUM) [PMID 15469846]; VASP (CORUM) [PMID 15469846].